Organism: Drosophila melanogaster
Source: Gene Ontology annotations
Aspect: biological process
Evidence codes: IMP mutant phenotype

Genes annotated directly (1):
- ZnT63C (Zinc transporter 63C): involved in, IMP PMID:28196538

GO term: renal zinc excretion
The elimination of zinc ions from peritubular capillaries (or surrounding hemolymph in invertebrates) into the renal tubules to be incorporated subsequently into the urine.
Identifier: GO:0180002
Synonyms: renal zinc ion excretion; renal zinc secretion
Parent terms: is a renal tubular secretion
